Transcription factor: DR1 (down-regulator of transcription 1)
Species: Homo sapiens
Database: ChEA3 tissue library, breast
Content: genes co-expressed with the factor in samples of this tissue

Co-expressed genes (300):
SLC30A7, BAG4, BROX, SYT14, PTGIR, ALG14, SRGAP2B, RP11-113I24.1, FAM76A, PCNX2, CCNDBP1, DAW1, ZC2HC1C, RNASEH2B, KLLN, PGBD4, PPM1N, RPGRIP1L, MTHFD2P1, HMGN1P14, SUZ12P1, ERCC4, CNKSR2, GBP1P1, PDGFA,
EMX2, DPP6, EFR3B, LRRC37A, CDKL1, TIMM50, GPR85, ZNF280B, TRIM72, RSRC1, DCUN1D3, BCDIN3D, ELAVL3, GPLD1, ZNF333, LANCL3, SCUBE1, RPS3AP46, RHD, GRM3, ZNF578, TTC39C, DPF3, HDAC9, STRIP2,
SERAC1, WNT3, DNTTIP2, CELF4, KIAA1210, LMO3, RP11-43P5.1, CACNA1A, GPALPP1, SENP2, MYOG, C16orf54, GPR35, NUDT6, PAK3, ZNF268, MIA2, ETFBKMT, TIAL1, CCR4, ABC7-42418200C9.1, IL5RA, PCDHB1, ZNF70, PPIL6,
UBTFL9, MYO3B, FBXO48, FOXP2, ACYP2, BCL10, GABBR2, CELF5, SCLY, EIF4E, CEP44, PDK1, COA6, CTD-2369P2.10, RPGRIP1, DRC8, RAB2B, ZNF286B, GTF2H5, CCDC18, MCUR1, B3GALT1, AC091493.1, RAB12, RYR2,
TBR1, HYCC1, POLK, TLCD4, ZNF527, GCM1, MIER1, RP11-473P24.2, SLC25A48, AMN1, ZNF66, MIR1915HG, HNRNPA1P54, PIAS2, YAF2, TOX4, RP11-44F14.1, ZNF688, ZNF546, RBPJ, SULT1A1, ACSBG1, BCORP1, NHLRC2, CD3G,
AC008686.1, ZNF284, SPATA4, CNEP1R1, ACVR2B, CCBE1, SYCP3, TNFAIP8, STARD3NL, CDC14B, FMR1, SLC3A1, NIFKP4, MIR9-1HG, RIC8B, NME7, CEBPZOS, METTL15, UBE2D4, SCLT1, TEX9, DDX52, ZNF542P, WHAMMP3, KCNJ15,
SHOX, FBXL17, FGF5, ZSWIM1, LRTM1, SYT16, TRIM38, FKBP9P1, ANKS1B, RIPOR2, HS3ST3B1, SGTB, HDIP1, WDR36, ARPC5, AC000367.1, IL15, ABCD3, TRHDE, HIF3A, MIMS1, AC073055.2, STMP1, UBTFL11, CA13,
OPRK1, DCLRE1C, CD226, RGS9, MAGOHB, GANC, GINS4, SLC30A4, DMAC2L, ABHD1, PPIE, CEP57L1, MTHFD2L, C12orf76, GRIA4, EFCAB5, SLX4IP, CEP152, C12orf75, TSPY12P, RABGAP1L, TRAPPC3L, HTATSF1P1, HAUS2, SLA2,
ST8SIA1, HPSE, RP5-994D16.11, STAG2, ZNF100, OSBPL6, TNFRSF13C, PLAG1, IGF2BP3, AP1M1, FHIT, BET1, RPL23AP82, ZNF414, GSTT4, UBXN2A, NEXN, SLC4A1, WDR12, LCOR, BLOC1S5, LRP12, IFT81, ARHGAP18, SLC35G1,
SSX2IP, APOOL, RP11-628J14.1, LLNLF-187D8.1, PPIAL4G, PDP2, TBC1D15, TSLIG1, WHAMMP2, GTF2A2, RBX1, QTMAN, FGF8, TLK1, VPS26C, RTCA, AC009947.5, AC006509.7, PUS7L, DNAL1, PIK3C3, ZDHHC2, GOLGA2, ZBED11, SLC35A3,
CDKAL1, PRIMPOL, ZCCHC4, NDUFAF4, RP11-15B24.5, CAPZA2, LSM1, NQO2, GDPGP1, ASAP1, STXBP4, SKA1, MRPL42, ENOX1, IGHVIII-67-3, CEP19, CNR2, SVBP, C10orf67, WDR76, RNF8, SP4, CENPK, CPSF2, RP1-274L7.4,
RWDD3, GPATCH2, OLA1P2, INTS6, CYB5R4, HTN3, ABRAXAS1, RP11-93O17.2, RPS2P45, SPATA17, MIX23, CRPPA, CRLF3, MAPRE2, DIMT1, RP11-109F19.1, RP11-455G16.1, DNAH11, MRO, TTLL7, SSH1, MALT1, CNGB1, CMSS1, C18orf54
